Organism: Caenorhabditis elegans
Source: WormEnrichr library Coexpression Predicted GO Biological Process 2018
Set type: genes predicted for the term from their co-expression with genes already linked to it

Genes (167):
acin-1, apc-11, arx-5, arx-7, asg-1, B0336.13, bir-1, bub-3, bud-31, C06E1.9, C18A3.3, C43E11.9, C47G2.3, cdl-1, cec-7, cfim-1, chaf-1, chk-1, cir-1, cks-1, col-83, copz-1, coq-4, cox-4, cox-5A,
cox-7C, cpf-2, cpsf-4, crn-1, csc-1, csn-5, cup-2, cyk-4, cyn-10, cyn-13, dao-5, did-2, dpy-30, dscc-1, dxbp-1, eif-6, elof-1, eme-1, emg-1, exos-4.1, F22B5.10, F29A7.6, F35H10.5, F45H10.2, F49C12.11,
F53E10.6, fib-1, fipp-1, fkb-2, frg-1, gut-2, hel-1, his-72, hpl-2, hrpa-1, hsb-1, ife-2, JC8.4, kin-10, knl-3, lin-37, lin-54, lmtr-2, lpd-6, lsm-1, lsm-3, lsm-4, lsm-5, lsm-6, luc-7L,
M02B7.2, mag-1, mdt-18, mdt-19, mei-1, memb-1, mis-12, mog-2, mog-3, mrg-1, mrpl-20, mrps-16, mxl-2, nono-1, npp-18, ntl-2.1, par-2, pbs-1, pdr-1, pig-1, pmlr-1, pola-1, popl-4, prdx-6, pro-1,
prp-40, R02D3.8, rbm-22, rbx-1, rfc-2, rfc-3, rib-1, riok-2, rnp-2, rnp-3, rnp-4, rnp-5, rnp-7, rpa-2, rpb-7, rpc-11, rrsr-1, rsp-2, rsp-4, rsp-5, rsp-6, rsp-8, sam-4, sftb-2, sftb-6,
skp-1, smg-9, smo-1, smu-2, snfc-5, snr-1, snr-2, snr-3, snr-4, snr-5, snr-6, snrp-3, snu-13, spcs-2, spt-4, syx-4, T19H12.2, tac-1, taf-10, taf-6.1, tba-1, tipn-1, tomm-20, top-1, uaf-2,
ubc-16, ubc-18, ubc-19, ubc-3, ung-1, utp-11, vps-2, W04C9.2, W09G3.8, wdr-46, Y41E3.8, Y48A6B.3, Y49F6B.9, Y54E10A.10, ZK1127.5, ZK795.3, ZK973.9

Gene list: rRNA pseudouridine synthesis (GO:0031118)
